Organism: Homo sapiens
Source: Orphanet rare diseases and associated genes

Associated genes (1):
- ECHS1 (enoyl-CoA hydratase, short chain 1): disease-causing germline mutation(s), PMID:26506407

Disease: Mitochondrial short-chain enoyl-CoA hydratase 1 deficiency
A rare neurometabolic disorder characterized typically by severe neonatal or early-infantile encephalopathy, lactic acidosis and basal ganglia involvement. Majority of the patients present with severe developmental delay, hypotonia, dystonia, seizures, failure to thrive, cardiomyopathy, liver steatosis and/or hepatomegaly and sensorineural hearing loss. Optic atrophy and nystagmus may also be present. A subset of patients (mostly with an onset in infancy) may present with a milder phenotype including paroxymal dystonia, subtle gait abnormalities. In these patients motor and cognitive development is near normal and usually no major cardiomyopathy, liver failure or severe lactic crises are present.
Identifier: ORPHA:653880
Parent terms: is a Cerebral organic aciduria; is a Neurometabolic disease
